# integrin alpha9-beta1 complex

Organism: Bos taurus
Source: Gene Ontology annotations
Aspect: cellular component
Evidence codes: IBA biological aspect of ancestor; ISS sequence or structural similarity

An integrin complex that comprises one alpha9 subunit and one beta1 subunit.

Genes annotated directly (2):
- ITGB1 (integrin subunit beta 1): part of, ISS
- ITGA9 (integrin subunit alpha 9): part of, IBA

Identifier: GO:0034679
Synonyms: alpha9-beta1 integrin complex
Parent terms: is a integrin complex
